Organism: Escherichia coli K-12
Source: Gene Ontology annotations
Aspect: biological process
Evidence codes: IBA biological aspect of ancestor; IDA direct assay; IMP mutant phenotype

Genes annotated directly (2):
- glpF (glycerol facilitator): acts upstream of or within, IMP PMID:4563976 | involved in, IDA PMID:7491270; IDA PMID:8584435; IBA
- glpT (sn-glycerol 3-phosphate:phosphate antiporter): acts upstream of or within, IDA PMID:11380257

GO term: glycerol transmembrane transport
The directed movement of glycerol across a membrane. Glycerol is 1,2,3-propanetriol, a sweet, hygroscopic, viscous liquid, widely distributed in nature as a constituent of many lipids.
Identifier: GO:0015793
Parent terms: is a polyol transmembrane transport; is a carbohydrate transmembrane transport
